Organism: Homo sapiens
Source: Enrichr library DepMap WG CRISPR Screens Broad CellLines 2019
Set type: genes whose CRISPR knockout reduces the fitness of a cancer cell line
Resource: https://depmap.org/

Genes (341):
ATP6V0D1 UGP2 EPC2 NPIPB5 EPHA5 BTAF1 MPP3 C22orf23 ANKRD54 NIPBL FANCM ACLY IFNLR1 CCDC6 WHAMM NCOA4 KRTAP2-4 LCE2A MZF1 PARN CEBPB SFR1 HIF1AN MGAT1 UXS1
FPGS SDHAF1 AHR ITGB1 KIF20B FRG2C ABCB10 NDUFB9 EIF3J XKR7 SLX1A ARF6 KHSRP ODR4 SETD1B UFSP2 ZNF33B FSAF1 TMEM127 NDUFS8 CD2BP2 PIK3CB TFAP4 SERINC4 INO80B
GOT2 SLC4A5 NEDD9 LCE1E MAPK1 SOX10 PRUNE1 CHLSN SPDYE1 NDUFS1 ZGRF1 PPME1 SAMD4A ACOT12 EGLN1 BBLN GATAD2A NPM3 SAP130 TEPSIN RBSN TAF3 RASL10A WDR86 GNB2
RBMS1 SOX9 BRIP1 SUPT20H PRODH KAT7 DPPA2 GABPB1 SPTSSA BPTF KIF20A ARPC2 MICALL1 TAF12 MTERF4 COP1 YTHDF2 BOLA2 ACSL3 KEAP1 VKORC1L1 BRD1 CEP97 SCNM1 SMUG1
TBC1D16 HNRNPA2B1 LRIF1 PGM3 RAD1 TM9SF4 MRPL22 VCL ADNP CCDC43 ADSS2 ZEB2 SLC3A2 GPR45 ADAR DCAF4 KCNA10 FBXO28 GPR137 NSUN4 TSC2 SLC35A1 GIGYF1 ZBTB39 UBE2Z
SNX17 GLRX3 CARD10 ZMIZ1 UTP6 RPIA PRPF39 UMPS UBIAD1 WAPL RPL22L1 SMARCA5 FBXW11 RARRES2 DDRGK1 EMC2 TAF6L ARHGAP11B KLF16 LEO1 YPEL3 SLC39A1 ASB3 PXN BRD8
SLC39A10 BRAF OGDH NAA30 KIF2C CYB5R4 SLC38A2 YWHAZ PTMA CEP55 TRMT10C ABT1 RITA1 MED15 RFFL VPS45 SH3BP1 CCDC137 FDX1 SPACDR PALB2 PRLHR GPAT2 FIS1 PDS5A
UQCC2 RND1 ESPN BRD2 CYFIP1 SUDS3 MDM2 ZNF24 CCDC12 OGFR ARMC5 TNS3 ATP5F1A CTDSP2 UBE2Q1 PAGR1 EGLN2 ACTR5 ZNF335 YPEL1 SDF2L1 SNAP29 CPAP PPCDC ASF1A
TRMT6 TMEM41B YWHAG TRIOBP DPPA5 POTEI COG6 TTF1 ZC3H7A GOLGA6D ELOA PFDN4 ZNF506 SMARCD1 EEF1E1 COG7 C11orf68 PPP2R2A ATIC WWTR1 MAPKAP1 SET VCPIP1 LCMT1 CENPP
VPS36 WDR48 COL17A1 DROSHA TADA1 CAND1 TBC1D10A LIF POLQ CERS2 PNISR EP300 PLEKHN1 NDUFB3 CMAS TMEM97 C19orf67 C3orf38 ITGA9 MCM10 ZKSCAN5 NFATC2 DNAJC21 FAAP20 HAPLN2
NFATC2IP FANCF CCP110 PDCL CTDNEP1 GGT1 MOK MRPL37 TAF4 BLTP2 GOLGA8R TWF1 EPS8L3 DET1 NMNAT1 RBX1 TFG EED DDN MARCHF6 CSH2 DPPA3 ATP5MK NAGLU SOX5
CAD MED24 PSPC1 WASHC5 ANKS6 NSMCE4A COQ7 ARID4B UQCC1 GNPNAT1 FAHD2A CTU1 CLK2 SEPHS1 TIPRL RFK ILK MARCHF5 CABIN1 SLC4A7 HNRNPCL1 RAC3 BCCIP AAAS SMCHD1
AIP DIDO1 SREK1 TAF5L CEP68 TMT1A ELAVL1 ANKRD11 DLST HEATR3 GPHRA SYT15 BAZ1B SMAGP GOLGA6L6 CCNE1 DNAJA1 HNRNPA1L2 PTPN1 CIP2A CAMLG MEAF6 PDCD6IP EIF4E2 INTS12
CHD1 PICK1 LIMS1 PAXIP1 MEPE CLCC1 FKBP6 TFAP2C TSC22D2 BTF3 ZNF699 ACD RIMBP3 BAMBI DMKN ARMC6

Set: UACC-62
